Transcription factor: ZKSCAN7 (zinc finger with KRAB and SCAN domains 7)
Species: Homo sapiens
Database: ChEA3 tissue library, liver
Content: genes co-expressed with the factor in samples of this tissue

Co-expressed genes (300):
TMEM260 MYLK4 MISFA IDSP1 RP11-1277A3.2 LRRC63 ZNF518A SCN3A INHCAP RP11-848P1.9 IQSEC3 AC016582.2 ZFP90 KRT18P34 PDPR BMS1P7 STRIP1 HAPSTR1 ZNF550 RP11-15H20.8 AC092835.2 DISC1 CDIPTOSP DCP1A RPSAP41
GLUD1P2 ZNF154 CERS6 LA16C-306E5.2 RIOX1 ZNF322 RP11-553K23.2 EEF1DP2 ANKRD36BP1 PDXDC1 SLC25A52 SLC30A5 OAZ3 PARGP1 TPTE2P5 MLEC CHSY3 RP11-885B4.2 SRP54-AS1 SUGT1P3 RP11-262H14.11 CCDC150P1 ARMH4 PRIM2 ATE1OSP
CH17-385C13.2 SPECC1L-ADORA2A RAB28P5 FER1L5 SPTLC1P1 GNRHR RP11-274B21.13 ENPP7P4 SAA2-SAA4 CEP164P1 CREB1 SHQ1 MGAT2 TSSK2 RP11-727A23.1 CCL27 FAM238A CA5B ZNF718 SYNJ2BP-COX16 API5P2 PCBP2P1 FAM86EP ALX3 REP15
GS1-259H13.13 RP11-23J9.6 RP11-834C11.7 AP002884.2 AC023908.1 CTD-2666L21.1 RP11-307N16.6 BMS1P4 RCN1 PDPK2P ADAM20P1 AC092798.2 NFATC3 RP11-343C2.9 RP11-295H24.3 FGF10 TEX12 RP11-128B16.5 SMURF2P1 DEFB109D CLDN34 AC018804.6 RP11-73B2.6 RP11-453E17.3 RP11-23J9.7
AC000095.12 AC007389.1 KHDRBS2 MRPL35P2 ADIPOQ RP11-346J10.2 GPR79P ZNF705EP MED28P7 LRTM3 RAB40A RP11-204M4.2 H3-7 OR2A1 RP11-1036E20.7 MRPL35P3 YTHDF3 FAM86HP RP5-1173I20.1 LMAN1L FAM25BP MRPS31P5 ZNRF2P2 CH17-478G19.2 ZNF705A
RP11-104G3.2 HNRNPCP2 SEC22B RP11-369J21.13 CSNK1G1 AC005779.2 NUS1P2 CTD-2649C14.1 LRRC74BNL GLUD1P3 FDPSP7 ULK4P2 RP11-303G3.6 PARG FAM238B SIGLEC22P BRD3OS RP11-403I13.4 AC007228.8 RP11-84A14.6 RP11-605P22.1 RP11-212P7.1 PKD1L3 RP11-741G21.1 RP11-382B18.5
C3orf80 MUC22 CHFR ERICH6 PSMB3P2 RP11-478C6.2 CLEC20A ST13P5 RP11-177B4.1 OR5AK2 RP11-848G14.2 CTD-2547E10.6 RPL23AP34 RPL13P6 CCDC179 ST3GAL1P1 RP4-614O4.11 RP11-98L12.2 BP-2171C21.2 FAM25A OR6E1P AC213203.1 RP11-475I24.9 AC243587.1 HMGN2P5
C1QTNF9B PDE4DIPP4 SPINK7 BMS1P21 RP11-353N4.5 GLUD1P6 FAM91A1 PPP1R2P2 RP11-343C2.7 RP11-458D21.5 RPL23AP87 RP11-505K9.4 CCPG1 RP13-210D15.4 RP11-266K4.1 RP11-157L3.6 OR5AK1P RP5-937E21.8 RPL23AP51 XX-FW81066F1.2 PGBD4P3 UBE2L2 HCG22 SUGT1P1 CTD-2285G11.1
SCAMP1 H3P4 AC093642.5 AC018735.1 EXO5 FADS2B RP11-403I13.9 IMPA1P1 HSFY2 RP11-123K3.4 RP11-100G15.12 HNRNPA1P62 RP5-1099D15.1 ZNF969P RP11-697N18.3 RP11-342A23.1 ASB15 ANOS2P ANKRD18EP CHRNB2 RP11-15B24.3 VPS11 FXYD6-FXYD2 AC010642.2 SCGB1A1
OR6M3P RPS21P4 ANKRD7 RP11-508N22.9 RP11-815J4.6 ZNF883 RP11-1221G12.2 WASHC2FP ANKRD20A17P RP11-58C22.1 CLCA4 RP11-69H7.2 CTD-2207L17.1 FAM91A3P NBPF1 RP11-96L14.7 RP11-25H11.1 PFN1P3 RP11-206L10.8 MIPEPP3 RP11-795F19.5 RP3-454G6.2 RP11-50E11.2 ADAD2 ZP3RP
RP1-283E3.4 TSSK1B RPL23AP57 PSPC1P1 RP11-643G16.4 RP11-403P17.5 CLCP1 PFN1P6 MRPS31P4 EAF1 EIF2AK3 TRIM26BP RP11-10G12.2 RP11-407P15.1 PPP1R2 RBBP4P2 RPL23AP64 GCSHP3 ZNF19 ZNF267 RP11-1223D19.2 SLC6A21P IFT70B ANTXRLP1 PPIEL
LINC00674 RNF2P1 KIF27 PGA5 C5orf67 ESRRAP2 ABHD16A H2BP1 HMGN2P27 RP4-777O23.3 BMS1P3 AF011889.5 CTC-490E21.12 CSNK2A3 VDAC1P8 CALML3 HNRNPA1P7 CCDC192 AC073135.8 CICP6 CTD-2313N18.7 AL365273.1 OR2C3 TBC1D26 CTC-312O10.2
